hippocampi
Homo sapiens, Harmonizome dataset GeneRIF Biological Term Annotations

Set type: biological term
Association: gene-biological term associations from literature-supported statements describing functions of genes
Measurement: association by literature curation

Genes (18):
AGER, BDNF, BLVRA, CDK5R1, ELAVL1, EZR, GFAP, GRIA2, HCN1, HCN2, MIR34C, MSN, MT2A, PALLD, PLEC, RDX, SOD2, UBE3A
